GO term: non-canonical NF-kappaB signal transduction
Species: Gallus gallus
Database: Gene Ontology annotations
Description: An intracellular signaling cassette characterized by the NIK-dependent processing and activation of NF-kappaB. Begins with activation of the NF-kappaB-inducing kinase (NIK), which in turn phosphorylates and activates IkappaB kinase alpha (IKKalpha). IKKalpha phosphorylates the NF-kappa B2 protein (p100) leading to p100 processing and release of an active NF-kappaB (p52). The non-canonical NF-kappaB signaling pathway is generally activated by ligands of the TNF receptor superfamily, including lymphotoxin beta (LTB), CD40, OX40, RANK, TWEAK and B cell-activating factor (BAFF).
Identifier: GO:0038061
Synonyms: NIK-IKK kinase cascade; NIK-IKK signaling pathway; NIK-IKK-alpha cascade; NIK/NF-kappaB cascade; NIK/NF-kappaB signal transduction; NIK/NF-kappaB signaling
Parent terms: is a intracellular signaling cassette
Aspect: biological process
Evidence codes: IBA biological aspect of ancestor; IEA electronic annotation

Genes annotated directly (3):
- A0A8V0X7S8: involved in, IBA
- REL (REL proto-oncogene, NF-kB subunit): involved in, IBA
- RELA (RELA proto-oncogene, NF-kB subunit): involved in, IBA

Genes annotated directly: involved in, IEA (9):
NFKB2, AMFR, TRAF2, TRAF6, TAB1, TAB3, TAB2, NFKB1, MAP3K14
